Parkinson's disease 6
Xenopus tropicalis, Alliance of Genome Resources disease annotations

An early-onset Parkinson's disease that has material basis in mutations in the PINK1 gene on chromosome 1p36.12.

Identifier: DOID:0060369
Synonyms: autosomal recessive early-onset Parkinson's disease 6; autosomal recessive early-onset Parkinson disease 6; early-onset Parkinson disease 6; PARK6; Parkinson disease 6; PINK1-related parkinsonism
Parent terms: is a autosomal recessive disease; is a early-onset Parkinson's disease; is a digenic disease
Evidence codes: IEA electronic annotation

Associated genes (3):
- mfn1 (mitofusin 1): implicated via orthology, IEA based on Marf (Dme)
- mfn2 (mitofusin 2): implicated via orthology, IEA based on Marf (Dme)
- mtfp1 (mitochondrial fission process 1): marker via orthology, IEA based on MTFP1 (Hsa)
